lysozyme activity
Homo sapiens, Gene Ontology annotations

Catalysis of the hydrolysis of the beta-(1->4) linkages between N-acetylmuramic acid and N-acetyl-D-glucosamine residues in a peptidoglycan.

Identifier: GO:0003796
Synonyms: 1,4-N-acetylmuramidase activity; mucopeptide glucohydrolase activity; mucopeptide N-acetylmuramoylhydrolase activity; muramidase activity; N,O-diacetylmuramidase activity
Parent terms: is a hydrolase activity, hydrolyzing O-glycosyl compounds; is a peptidoglycan muralytic activity
Aspect: molecular function
Evidence codes: IBA biological aspect of ancestor; IDA direct assay; IEA electronic annotation; TAS traceable author statement

Genes annotated directly (4):
- LALBA (lactalbumin alpha): enables, IBA
- LYG2 (lysozyme g2): enables, IDA PMID:21093056; IEA; IBA
- LYZL4 (lysozyme like 4): enables, IEA
- LYZ (lysozyme): enables, TAS PMID:2829884; TAS; IEA; IBA

Genes annotated directly: enables, IEA; IBA (5):
LYZL6, LYZL1, LYZL2, SPACA5, LYG1

Shown not to apply (1):
- SPACA3 (sperm acrosome associated 3): enables, IDA PMID:12606493
